Organism: Homo sapiens
Source: Harmonizome dataset GO Biological Process Annotations 2015
Set type: biological process

Genes (63):
SLC25A10, SLC26A6, SLC38A2, SLC17A7, PPFIA4, SLC22A6, TSPOAP1, SLC25A12, SLC25A32, MYO6, SLC13A3, PPFIA2, SLC25A11, RIMS1, SLC13A5, SLC1A2, RAB3A, SLC19A1, SLC25A13, GLS2, FOLR1, SLC19A2, SLC1A3, BDNF, SLC1A7,
ARL6IP5, SLC1A6, SLC46A1, AGXT, SLC7A11, SLC13A2, VAMP2, PRAF2, PPFIA1, FOLR3, NTRK2, SLC26A7, GLS, SLC25A22, SNAP25, SLC1A4, SLC26A8, SLC38A7, FOLR2, SLC17A8, PSEN1, HTT, SYT1, SLC1A1, GIPC1,
STXBP1, SLC17A6, SLC1A5, PDPN, SLC26A1, CPLX1, KCNJ10, STX1A, PPFIA3, UNC13B, APBA1, CLN8, GRM2

Gene list: dicarboxylic acid transport
The directed movement of dicarboxylic acids into, out of or within a cell, or between cells, by means of some agent such as a transporter or pore. (Gene Ontology, GO_0006835)
Link: http://amigo.geneontology.org/amigo/term/GO:0006835
